NCI-H1573
Homo sapiens, Enrichr library DepMap WG CRISPR Screens Broad CellLines 2019

Set type: genes whose CRISPR knockout reduces the fitness of a cancer cell line
Resource: https://depmap.org/

Genes (383):
AAAS, ABCA13, ABT1, ACSL6, ACTG1, ACTL9, ADAMTS2, ADCY3, ALOX15B, AMBRA1, AMFR, ANG, ANKDD1A, AP3B1, API5, AQP9, AREL1, ARHGDIA, ARHGEF2, ARL17A, ASCL5, ASPM, ATM, ATP5F1A, ATP5PF,
ATP6V0D1, ATXN2, ATXN7L3, BAIAP2, BCAN, BCL2L10, BCL9L, BFAR, BHLHA15, BICDL2, BLOC1S3, BMAL1, BNIP2, BORCS7, BRMS1, C11orf68, C17orf58, C19orf33, C1QL2, C2orf69, CABP4, CARD6, CARM1, CCDC125, CCDC137,
CCDC43, CCDC78, CCL21, CDH1, CDK2AP2, CDK4, CDK5RAP2, CDK5RAP3, CEP55, CEP68, CFAP57, CFAP68, CHTOP, CIAO2A, CIMIP2A, CLK2, CLTB, CNIH2, CNOT10, CNP, COIL, COQ6, COX4I2, CRYBB3, CSPG4,
CTSH, DBP, DCUN1D3, DDA1, DDRGK1, DDX19B, DDX39B, DGCR2, DIDO1, DKK1, DLST, DNMT1, DPEP3, DPH1, DPRX, DSCC1, ECHDC2, EEF1AKMT2, EFNA3, EIF5AL1, ELAVL1, ELL3, ENKD1, EP300, EXTL2,
FADS6, FAM222A, FANCF, FBN3, FBXO3, FBXW12, FIZ1, FLYWCH2, FMN1, FPGS, FREY1, FTH1, FURIN, GAL, GAL3ST4, GALNT10, GALNT15, GCFC2, GCH1, GEMIN2, GPATCH1, GPR152, GPR35, GPR45, GPX1,
GRK7, GSTM3, GSTP1, GTF2F1, GUCA2A, H2AC14, H2BC18, H2BC21, H3C6, HARBI1, HDAC4, HEATR3, HES1, HIF1AN, HIGD2A, HMGXB3, HMX1, HOXB9, HSP90AB1, HSPB9, HYAL2, ICMT, IDH1, IER3IP1, IFT122,
IL34, IMPDH1, ING5, IQCC, IQCH, IRS2, IRX3, ISYNA1, ITPKA, JMJD1C, JPH4, KCNC4, KCNK12, KCNK4, KCNK9, KIF22, KIF26A, KLK5, KLK9, KLLN, KMT5A, KPNA2, KPNA7, KRAS, KRT10-AS1,
KRT18, KRT81, KRTAP10-9, LDLR, LEO1, LIAS, LIPM, LIPT1, LMAN2, LMTK2, LRFN4, LRP4, LRP5, LRRC23, LRRC8E, LUC7L2, MAB21L4, MAFK, MAP6, MARK2, MCM10, MDH2, MED31, MEIS3, MEN1,
MGAT1, MIEF2, MIGA2, MLANA, MLX, MMP17, MROH7, MRPL37, MRPL51, MRPS28, MSI1, MSS51, MTG1, MYL4, MYOM3, MYT1L, NCOA4, NDUFB7, NDUFS8, NFE2L2, NGDN, NOTO, NPTXR, NSMCE4A, NSRP1,
NT5C3B, NUP42, NUTM2B, OBSL1, OGDH, OLA1, OPN5, OR10H1, OR1L6, OR4F16, OR4N2, OR6C6, OVGP1, OXA1L, PAQR7, PARN, PCGF2, PF4, PIGH, PIGL, PIK3R3, PIPOX, PITPNM1, PKD1, PKDCC,
PLAC8, PLEKHG4, PLVAP, PNISR, PPIAL4D, PRDX6, PRKCE, PRPF39, PRPH, PRSS50, PTGES, PTMA, PTN, PTPRG, PUM1, PXN, QNG1, RAB10, RAC3, RAD54L2, RASL10A, RASSF5, RBM43, RBX1, REXO2,
RFK, RHOF, RIPK3, RNF113B, RNF220, RPUSD4, RTN2, S100A7A, SCRT1, SDC3, SECISBP2L, SERINC4, SET, SGPL1, SGPP1, SH3GLB2, SHBG, SLC1A5, SLC27A2, SLC2A1, SLC33A1, SLC35G3, SLC35G6, SLC39A10, SLC39A6,
SLC47A1, SLX9, SMAD6, SMAGP, SMG8, SP5, SPICE1, SPTAN1, SRD5A3, SREBF1, SRM, SSR3, STAT5B, STRA13, SUCO, SUDS3, SWSAP1, SYNPO2L, SYT10, TADA1, TADA2B, TAF11, TAPT1, TAS2R10, TCIRG1,
TEAD4, TEFM, TEPSIN, TEX101, TFAP4, TFPT, TGIF1, TMA7, TMEM134, TMEM200B, TMEM204, TMEM223, TMEM63C, TMEM97, TNS2, TPBGL, TRAF2, TRMT1, TRNAU1AP, TSC22D4, TSKU, TTC14, TTC28, TUBB3, TUFT1,
TVP23C, TXNDC15, TYMS, UBIAD1, UBR2, UCN, UGP2, ULBP3, UNC13D, UNC79, UNK, UPF3A, UROS, USE1, USP19, UTP6, UXS1, VPS16, VPS37C, VPS4A, WBP1L, WDR31, XRCC1, XYLT2, YIPF4,
ZC3H11A, ZC3H13, ZFP36L1, ZMAT3, ZNF414, ZNF862, ZSCAN2, ZSWIM7
